pituitary adenoma 5
Drosophila melanogaster, Alliance of Genome Resources disease annotations

A pituitary adenoma characterized by development of different types of familial or sporadic pituitary adenomas that has material basis in heterozygous mutation in the CDH23 gene on chromosome 10q22.1.

Identifier: DOID:0112008
Synonyms: PITA5; pituitary adenoma 5, multiple types
Parent terms: is a pituitary adenoma
Evidence codes: IEA electronic annotation

Associated genes (1):
- Cad87A (Cadherin 87A): implicated via orthology, IEA based on CDH23 (Hsa)
